microRNA set: transcription initiation at mitochondrial promoter (GO:0006391)
Species: Mus musculus
Database: miEAA, GO Annotations indirect mature

microRNAs (20):
- mmu-miR-298-5p
- mmu-miR-129-5p
- mmu-miR-296-3p
- mmu-miR-361-5p
- mmu-miR-344d-3p
- mmu-miR-10b-5p
- mmu-miR-1192
- mmu-miR-466c-3p
- mmu-miR-5113
- mmu-miR-344e-3p
- mmu-miR-410-3p
- mmu-miR-706
- mmu-miR-339-5p
- mmu-miR-495-3p
- mmu-miR-450b-5p
- mmu-miR-466b-3p
- mmu-miR-466p-3p
- mmu-miR-324-3p
- mmu-miR-10a-5p
- mmu-miR-5098
